CSTPP1 (Homo sapiens): relations recorded in curated interaction databases

CSTPP1 interacts with ACTR3 (BioGRID) [PMID 34079125]; AP2B1 (BioGRID) [PMID 34079125]; APOE (IntAct) [PMID 32814053]; ARHGEF15 (IntAct/BioGRID) [PMID 16189514]; ATG16L1 (BioGRID) [PMID 37689310]; BTRC (BioGRID) [PMID 25900982]; CANX (IntAct/BioGRID) [PMID 29568061]; CAT (IntAct/BioGRID) [PMID 29568061]; CCDC14 (BioGRID) [PMID 34079125]; CDC16 (IntAct/BioGRID) [PMID 21988832]; CDK5RAP2 (BioGRID) [PMID 34079125]; CEP135 (BioGRID) [PMID 34079125]; CEP290 (IntAct/BioGRID) [PMID 26638075]; CIAO1 (BioGRID) [PMID 37689310]; CRYGS (BioGRID) [PMID 33961781]; DCAF4 (BioGRID) [PMID 37689310]; DET1 (BioGRID) [PMID 37689310]; DHFR2 (BioGRID) [PMID 34079125]; DYRK2 (IntAct) [PMID 32707033]; EEA1 (IntAct/BioGRID) [PMID 29568061]; EIF3F (IntAct/BioGRID) [PMID 26186194, 28514442, 33961781]; ENY2 (IntAct/BioGRID) [PMID 32296183]; FBL (BioGRID) [PMID 34079125]; FH (IntAct/BioGRID) [PMID 32296183]; GBF1 (BioGRID) [PMID 31519766].
CSTPP1 interacts with GCA (IntAct/BioGRID) [PMID 32296183]; GNB2 (BioGRID) [PMID 37689310]; GOLGA2 (IntAct/BioGRID) [PMID 29568061, 34079125]; GSR (IntAct/BioGRID) [PMID 21988832]; HDAC1 (BioGRID) [PMID 34709266]; HSPA1A (BioGRID) [PMID 32687490]; HSPA1B (BioGRID) [PMID 32687490]; HSPA7 (BioGRID) [PMID 32687490]; HTT (IntAct) [PMID 32814053]; KDM1A (BioGRID) [PMID 34079125, 34709266]; KIF2A (BioGRID) [PMID 34079125]; LRRC49 (IntAct/BioGRID) [PMID 26186194, 28514442, 33961781]; MFN2 (BioGRID) [PMID 32877691]; MIB1 (BioGRID) [PMID 31462741]; MOB2 (BioGRID) [PMID 37536630]; NAA40 (BioGRID) [PMID 33916271]; NDC80 (BioGRID) [PMID 34079125]; NDN (IntAct/BioGRID) [PMID 32529326]; NDRG1 (IntAct) [PMID 32814053]; NICN1 (IntAct/BioGRID) [PMID 26186194, 28514442, 33961781]; OPA1 (BioGRID) [PMID 32877691]; PCM1 (IntAct/BioGRID) [PMID 26638075, 33961781, 34079125]; PEX14 (BioGRID) [PMID 34079125]; PEX5 (BioGRID) [PMID 33961781]; PHF1 (IntAct/BioGRID) [PMID 32296183].
CSTPP1 interacts with PHF21A (BioGRID) [PMID 34709266]; PHLPP1 (BioGRID) [PMID 33397691]; PICALM (BioGRID) [PMID 33961781]; PNMA5 (IntAct/BioGRID) [PMID 25416956, 32296183]; PPP1R9B (BioGRID) [PMID 33961781]; PRKACB (BioGRID) [PMID 26186194]; PRKAR1A (IntAct/BioGRID) [PMID 32296183]; PRPF8 (BioGRID) [PMID 34079125]; PSMA1 (IntAct/BioGRID/HPRD) [PMID 16169070]; RAB17 (IntAct/BioGRID) [PMID 25416956]; RAB29 (IntAct/BioGRID) [PMID 25416956, 31515488]; RBM48 (IntAct/BioGRID/HPRD) [PMID 16169070]; RCOR1 (BioGRID) [PMID 34709266]; RET (BioGRID) [PMID 26638075, 33961781, 34079125]; RMDN3 (BioGRID) [PMID 32877691]; RNASEH2A (HPRD) [PMID 16189514]; RNF43 (BioGRID) [PMID 34702444]; RPL8 (IntAct/BioGRID/HPRD) [PMID 16169070]; RPS3A (IntAct/BioGRID/HPRD) [PMID 16169070]; SANBR (BioGRID) [PMID 33961781]; SASS6 (BioGRID) [PMID 34079125]; SEC62 (BioGRID) [PMID 32788342]; SMC5 (IntAct) [PMID 36373674]; SPECC1L (BioGRID) [PMID 33961781]; STIL (BioGRID) [PMID 34079125].
CSTPP1 interacts with TBC1D19 (BioGRID) [PMID 33961781]; TPGS1 (BioGRID) [PMID 33961781]; TPGS2 (IntAct/BioGRID) [PMID 26186194, 28514442, 33961781]; TRIM37 (BioGRID) [PMID 32908313]; TTLL1 (IntAct/BioGRID) [PMID 26186194, 28514442, 33961781]; TUBG1 (IntAct/BioGRID) [PMID 29568061]; TXN2 (IntAct/BioGRID) [PMID 32296183]; UBE3A (IntAct/BioGRID) [PMID 21900206]; UBQLN4 (IntAct/BioGRID/HPRD) [PMID 16713569]; ZC3H7A (BioGRID) [PMID 30995489]; ZFHX3 (IntAct/BioGRID) [PMID 32296183].